WIBG
Homo sapiens, Harmonizome dataset Pathway Commons Protein-Protein Interactions

within bgcn homolog (Drosophila).  (NCBI Entrez Gene Database, 84305)

Link: http://www.ncbi.nlm.nih.gov/gene/84305
Set type: interacting protein
Association: protein-protein associations from low-throughput or high-throughput protein-protein interaction data
Measurement: association by data aggregation

Genes (190):
LARP1, LIN28B, RPS7, MAP4, RPL26, SNRPD3, APP, RPL6, PGAM5, H4C6, G3BP2, DDX3X, YBX3, PABPC3, UBC, TUBA1B, DDX17, RPS4X, SON, RBM39, RPL10, PRMT1, XAB2, EFTUD2, SRRM1,
DDX39A, RPL18, RPL15, SERBP1, POT1, RPL7, RPS5, ACIN1, SNRPB, MAGOHB, SSB, TRA2A, DDX21, SF3B2, RPS16, ZNF503, HNRNPUL1, SRRM2, RPS23, PPIE, KRT9, RPL8, THRAP3, TSR1, YBX1,
UPF3B, RPS29, SRSF2, CWC22, LARP7, SRSF3, CRNKL1, RPL13A, RPS20, RPL7A, H2AC1, PRPF8, RPS24, SCAF1, HDLBP, SNRNP70, RPF2, FAM120A, ATXN2L, RPL4, RPL23, ILF3, HNRNPU, RPL24, SAP18,
MAGOH, EIF4A3, RPS15A, RPS12, SRSF7, SNW1, TOE1, RPS6, HNRNPH3, AQR, ZC3H14, SF3A1, YTHDC1, RPS11, RPS9, KRT1, DHX8, DDX39B, G3BP1, PNO1, HNRNPC, H2AC7, CCDC9, SF3B3, HSPA1B,
H1-4, SRSF6, CASC3, ERH, SRSF12, DHX9, KCMF1, RPL17, RPS19, ALYREF, RPS26, CWC15, RPL26L1, RPS14, CHTOP, PLRG1, TRA2B, RPS2, DEK, ZC3H13, ILF2, SRSF10, HNRNPF, SRSF4, RPL3,
SNRNP200, HNRNPH1, AKAP8, RPL13, FAU, HNRNPR, SRSF9, ISG15, ZFR, CDC5L, RPL28, RPS10, RPS13, RBM8A, RSL1D1, RPS8, RNPS1, SRSF8, SYNCRIP, HNRNPH2, RPS18, BCLAF1, SNRNP40, NEDD4L, CDC40,
BYSL, H3-4, H2BC7, UBQLN1, HNRNPM, ZC3H11A, RPL21, NEDD4, RPS3A, RBM22, SLC25A5, VRK1, H1-2, RALY, VIM, FYTTD1, BCAS2, LRRK2, SRSF1, PRP4K, SF3B1, RPS28, TARDBP, MATR3, DHX15,
MOV10, RPS3, KRT14, RPS25, KRT16, PRNP, RPL19, DDX6, FMR1, RPS27L, IGF2BP2, PNN, RPS27, PABPC4, PRPF19
